# ZIDOVUDINE TRIPHOSPHATE

Organism: Homo sapiens
Source: Probes & Drugs

Targets (7):
- POLD1 (DNA polymerase delta 1, catalytic subunit): biochemical pActivity 5.64
- RPL7 (ribosomal protein L7): biochemical pActivity 5.48
- UL54: biochemical pActivity 4.66
- POLA1 (DNA polymerase alpha 1, catalytic subunit): biochemical pActivity 4.92
- ERVW-4 (endogenous retrovirus group W member 4): biochemical pActivity 6.5; cellular pActivity 7.66
- POLB (DNA polymerase beta): biochemical pActivity 4.8
- ORF28: biochemical pActivity 5.08
